# release of sequestered calcium ion into cytosol

Organism: Gallus gallus
Source: Gene Ontology annotations
Aspect: biological process
Evidence codes: IBA biological aspect of ancestor; IEA electronic annotation; ISS sequence or structural similarity

The process in which calcium ions sequestered in the endoplasmic reticulum, Golgi apparatus or mitochondria are released into the cytosolic compartment.

Genes annotated directly (1):
- CACNA1S (calcium voltage-gated channel subunit alpha1 S): involved in, IEA; ISS

Genes annotated directly: involved in, IBA (9):
IBTK PIBPPDD4L PLCB1 PLCB2 PLCE1 PLCH1 PLCH2 PLCL1 PLCL2

Genes annotated directly: involved in, IEA (9):
ERO1A, GP5, PTPRC, RYR2, LCK, PLCG2, GP9, TPCN2, CHERP

Genes annotated directly: involved in, IBA; IEA (7):
- ITPR2 (inositol 1,4,5-trisphosphate receptor type 2)
- PLCG1 (phospholipase C gamma 1)
- ITPR1 (inositol 1,4,5-trisphosphate receptor type 1)
- TRPM2 (transient receptor potential cation channel subfamily M member 2)
- LOC101748756 (ryanodine receptor 1-like)
- PLCG1L (phospholipase C gamma 1 like)
- ITPR3 (inositol 1,4,5-trisphosphate receptor type 3)

Further genes annotated to more specific terms (8):
- TMEM38B (transmembrane protein 38B)
- A0A8V0X7R9
- SLC8B1 (solute carrier family 8 member B1)
- TRDN (triadin)
- TMEM38A (transmembrane protein 38A)
- LETM1 (leucine zipper and EF-hand containing transmembrane protein 1)
- RYR3 (ryanodine receptor 3)
- GHITM (growth hormone inducible transmembrane protein)

Identifier: GO:0051209
Synonyms: cytosolic release of sequestered calcium ion (Ca2+); cytosolic release of stored calcium ion (Ca2+); release of stored calcium ion (Ca2+) into cytosol
Parent terms: is a calcium ion transmembrane import into cytosol
Child terms with annotated genes: calcium export from the mitochondrion (4); release of sequestered calcium ion into cytosol by endoplasmic reticulum (6)
